Type II interferon signaling IFNG
Rattus norvegicus, Wikipathways, Enrichment Map gene sets

Identifier: WP1289

Genes (31):
Ciita Cxcl10 Cxcl9 Cybb Eif2ak2 Gbp1 Hist1h4b Ifit2 Ifnb1 Ifng Ifngr1 Ifngr2 Il1b Irf1 Irf2 Irf4 Irf8 Irf9 Isg15 Jak1 Jak2 Nos2 Oas1a Prkcd Psmb9
Ptpn11 Reg1a Socs1 Socs3 Spi1 Tap1
